# abetalipoproteinemia

Organism: Xenopus laevis
Source: Alliance of Genome Resources disease annotations
Evidence codes: IEA electronic annotation

A hypolipoproteinemia that is characterized by an inability to fully absorb dietary fats, cholesterol and fat-soluble vitamins, has material basis in an autosomal recessive disorder of lipid metabolism that has material basis in mutation in the microsomal triglyceride transfer protein that catalyzes the transport of lipids and is required in the secretion of BETA-LIPOPROTEINS.

Associated genes (3):
- mttp.2.S (microsomal triglyceride transfer protein, gene 2 S homeolog): implicated via orthology, IEA based on MTTP (Hsa)
- mttp.L (microsomal triglyceride transfer protein, gene 1 L homeolog): implicated via orthology, IEA based on MTTP (Hsa)
- mttp.S (microsomal triglyceride transfer protein, gene 1 S homeolog): implicated via orthology, IEA based on MTTP (Hsa)

Identifier: DOID:1386
Synonyms: ABETALIPOPROTEINAEMIA; ABL; Bassen Kornzweig disease; Bassen Kornzweig Syndrome; betalipoprotein deficiency disease; betalipoprotein deficiency diseases
Parent terms: is a autosomal recessive disease; is a hypolipoproteinemia; is a hypobetalipoproteinemia; is a acanthocytosis
